Disease: DEAFNESS, AUTOSOMAL RECESSIVE 2
Species: Homo sapiens
Database: DisGeNET, all sources
UMLS: C1838701
Class: Disease or Syndrome

Score 0.3 or more (1):
- MYO7A (myosin VIIA)

Score below 0.1, mostly text-mined (6):
- COL11A2 (collagen type XI alpha 2 chain)
- COCH (cochlin)
- DIAPH1 (diaphanous related formin 1)
- TECTA (tectorin alpha)
- WFS1 (wolframin ER transmembrane glycoprotein)
- STRC (stereocilin)
